Organism: Mus musculus
Source: MSigDB 2026.2.Mm, Mammalian Phenotype Ontology

Members (46):
Agpat2 Aldh1b1 Alx3 Atf4 Cacna1d Cadm1 Cd38 Col5a3 Ddit4l Dnajc3 Gcgr Gck Gdf11 Ghr Hnf1a Hprt1 Ildr2 Ins1 Ins2 Insr Irs2 Kcnh6 Lep Lepr Lipe
Manf Mir184 Mir375 Myd88 Paupar Pax2 Pdx1 Ppp2r2a Prlr Pttg1 Ripply3 Rps6kb1 Scg5 Sertad1 Sgpp2 Slc2a2 Slc8a1 Sox9 Spop Tlr3 Uox

Set: MP_ABNORMAL_PANCREATIC_BETA_CELL_MASS
anomaly in the total physical bulk or volume of a pancreatic beta cell compared to the normal state
Exact source: MP:0009112
